Gene list: LINC02388
Species: Homo sapiens
Database: Enrichr library lncHUB lncRNA Co-Expression
Set type: genes whose expression correlates most with the named gene across public RNA-seq samples
Resource: https://amp.pharm.mssm.edu/lnchub/

Genes (100):
AATF, ADAMTS2, ADRA1A, AHRR, ANGPTL1, AP1M1, B4GALNT1, BBS10, C1orf232, C1QTNF2, C1QTNF7, C2CD4C, CEP170, CERCAM, CFL2, CHSY3, CIMAP1D, CNOT2, COL16A1, COL5A1, COL6A1, COL6A2, COPZ2, CPZ, CRYBA1,
CTDSP2, DAZAP2, DUSP14, DYRK2, EEF1AKMT3, ELK3, EMILIN1, F10, FAM114A1, FAM180B, FBN1, FBXO5, FER1L5, FHL3, FKBP7, FXYD1, GDF2, GLIPR1L2, GPR78, GPX8, GSX2, HCN2, HECA, HMX1, HOXC5,
HOXC6, HSPA12B, HSPB6, IGDCC4, KRR1, LCAT, LINC03041, LOXL1, LRP1, LRRC17, LRRC3, MAFB, METTL1, METTL21C, MGAT1, MMP23B, MTRF1L, OIT3, OS9, P3H1, PALM, PIP5K1C, PLAC9, PLAGL1, PLGLB1,
PLGLB2, PLPP7, PTGIR, PXDC1, RAB23, RACK1, RCN3, RWDD1, SEPTIN11, SERPINF1, SF3B5, SLC26A10P, SORCS2, STX2, TADA2A, TAFA2, TRIM41, TSFM, TXLNB, VKORC1, WNT10B, ZFP62, ZNF354C, ZNF423, ZNF557
